Congenital Nonbullous Ichthyosiform Erythroderma
Homo sapiens, Enrichr library DisGeNET

Set type: genes associated with a disease
Resource: https://www.disgenet.org

Genes (29):
ABCA12, STS, CERS3, SDR9C7, ABHD5, CST6, GTF2H5, COL17A1, ERCC3, SLC27A4, SPINK5, FLG, GATA3, ERCC2, ALDH3A2, LOX, LIPN, NIPAL4, GBA1, IL1A, CYP4F22, ALOXE3, SULT2B1, PNPLA1, ALOX12B,
POMP, TGM1, LORICRIN, SERPINA13P
